Mus musculus molossinus: curated Gene Ontology annotations
Source: UniProt-GOA
Evidence codes: ISS sequence or structural similarity

DNA-binding transcription factor activity (molecular function, GO:0003700)
- Nanog (Homeobox protein NANOG): enables, ISS

DNA-binding transcription repressor activity, RNA polymerase II-specific (molecular function, GO:0001227)
- Nanog: enables, ISS

E-box binding (molecular function, GO:0070888)
- Ahr (Aryl hydrocarbon receptor): enables, ISS

acetylserotonin O-methyltransferase activity (molecular function, GO:0017096)
- Asmt (Acetylserotonin O-methyltransferase): enables, ISS

nuclear receptor activity (molecular function, GO:0004879)
- Ahr: contributes to, ISS; enables, ISS

protein heterodimerization activity (molecular function, GO:0046982)
- Ahr: enables, ISS

protein homodimerization activity (molecular function, GO:0042803)
- Ahr: enables, ISS

sequence-specific double-stranded DNA binding (molecular function, GO:1990837)
- Ahr: enables, ISS

cytoplasm (cellular component, GO:0005737)
- Bzw2 (eIF5-mimic protein 1): located in, ISS
- Ahr: located in, ISS

nuclear aryl hydrocarbon receptor complex (cellular component, GO:0034753)
- Ahr: is active in, ISS

nucleus (cellular component, GO:0005634)
- Ahr: located in, ISS; is active in, ISS

cellular response to 3-methylcholanthrene (biological process, GO:1904682)
- Ahr: involved in, ISS

circadian regulation of gene expression (biological process, GO:0032922)
- Ahr: involved in, ISS

negative regulation of DNA-templated transcription (biological process, GO:0045892)
- Ahr: involved in, ISS

negative regulation of T cell mediated immune response to tumor cell (biological process, GO:0002841)
- Ahr: involved in, ISS

positive regulation of transcription by RNA polymerase II (biological process, GO:0045944)
- Ahr: involved in, ISS

regulation of DNA-templated transcription (biological process, GO:0006355)
- Ahr: involved in, ISS

regulation of adaptive immune response (biological process, GO:0002819)
- Ahr: involved in, ISS

regulation of translational initiation (biological process, GO:0006446)
- Bzw2: involved in, ISS

response to xenobiotic stimulus (biological process, GO:0009410)
- Ahr: involved in, ISS

transcription by RNA polymerase II (biological process, GO:0006366)
- Ahr: involved in, ISS
